Organism: Rattus norvegicus
Source: miEAA, GO Annotations indirect mature

microRNAs (1):
rno-miR-29b-3p

microRNA set: blood vessel maturation (GO:0001955)
